Gene set: PMC10352603-CTM2-13-e1335-s004.xlsx-GENE DOWN-GSE107764
Species: Homo sapiens
Database: Enrichr library Rummagene signatures
Study: PMC10352603, GSE107764
Set type: gene sets mined from supplementary tables of open-access papers
Resource: https://rummagene.com/

Labelled down (231):
A1CF, ADCY8, ADGRA1, ADNP2, ANGPT1, ANXA13, ANXA9, ARHGAP30, ARVCF, ASAP1, ASH1L, ASTN1, ATCAY, ATP1A4, AXDND1, B3GALNT2, BARX2, BICC1, CA10, CACNA1E, CAMTA1, CAPN8, CAPN9, CAPSL, CASQ1,
CDH13, CDH17, CDH23, CHRM3, CHST3, CLSTN2, CNBD1, CNIH4, COL13A1, COL14A1, CPA6, CPNE3, CPQ, CSMD3, CTNNA3, CTNND2, DAP3, DCAF1, DCAF8, DDX31, DDX3Y, DEPTOR, DGKB, DNAH14, DNM3,
DPY19L4, DPYS, DRC8, EGFLAM, EML6, ENPP2, ERICH5, ESRP1, EXT1, F11R, FAM135B, FAM78B, FER1L6, FGF12, FLAD1, FMN2, FMO5, FRMPD2, FRMPD2B, FSHR, GABPB2, GALNT14, GALNT18, GALNT9, GALNTL6,
GATAD2B, GON4L, GRHL2, GRIK3, GTF2IRD1, HERC4, HHAT, HK1, HMCN1, IL5RA, INTS8, JMJD1C, KATNIP, KCNG3, KCNH1, KCNN3, KCNQ3, KIF26B, KIRREL1, LAMC1, LAMC2, LAPTM4B, LMX1A, LRCH3, LRP12,
LRRC69, LRRIQ3, MACROD2, MATN2, MCU, MED15, MEF2D, MGST3, MICU1, MMP16, MSI2, MTDH, MTOR, MTSS1, MTSS2, MYOC, MYPN, NCALD, NDRG1, NECAB1, NEK1, NFASC, NIPAL2, NKAIN3, NME7,
NMNAT2, NOS1AP, NPL, NPRL3, NR1I3, NTM, NUP155, NUP210L, OLFML2B, OR2L13, OTUD7B, OXR1, PALD1, PALLD, PAPPA2, PBX1, PCDH15, PCSK2, PHYHIPL, PI4KA, PI4KB, PIP5K1A, PLA2G4A, PLCB1, PLD5,
PLPP4, POP1, PRKG1, PRLR, PROX1, PRUNE1, RAD54B, RALYL, RAPGEF5, RASAL2, RBL2, RCSD1, RERE, RGL1, RGS20, RGS22, RGS7, RGSL1, RIDA, RIMS2, RNF2, RPRD2, RUNX1T1, RXRG, S100A13,
S100A7, S100A7A, S100A7P3, SAMD12, SCAPER, SDC2, SEC23B, SEMA4A, SEZ6L, SLAMF1, SLC20A2, SLC26A7, SLC29A3, SLC30A8, SLC35F3, SLCO2A1, SLIT3, SMG5, SNTG1, SNX31, SOAT1, SORCS1, SPAG1, SPEF2, ST6GALNAC3,
STK3, STOX1, STUM, SUSD4, SWT1, SYBU, TAFA1, TANGO2, TARS2, TBX19, TCEA1, TENM4, TET1, TMEM67, TNR, TOMM40L, TRHR, TRIM67, TUFT1, UBAP2L, VASH2, VIRMA, VPS13B, VPS26A, WDFY4,
WDR70, XKR9, YY1AP1, ZFP42, ZHX2, ZNF365
